Organism: Homo sapiens
Source: Harmonizome dataset GO Biological Process Annotations 2015
Set type: biological process

Genes (32):
CAVIN1 CCNH CDK7 ERCC2 ERCC3 GTF2H1 GTF2H3 GTF2H4 KAT2B MAPK3 MNAT1 POLR1A POLR1B POLR1C POLR1D POLR1E POLR1F POLR1G POLR1H POLR2E POLR2F POLR2H POLR2K POLR2L RRN3
TAF1A TAF1B TAF1C TAF1D TBP TTF1 UBTF

Gene list: transcription initiation from rna polymerase i promoter
Any process involved in the assembly of the RNA polymerase I preinitiation complex (PIC) at an RNA polymerase I promoter region of a DNA template, resulting in the subsequent synthesis of RNA from that promoter. The initiation phase includes PIC assembly and the formation of the first few bonds in the RNA chain, including abortive initiation, which occurs when the first few nucleotides are repeatedly synthesized and then released. Promoter clearance, or release, is the transition between the initiation and elongation phases of transcription. (Gene Ontology, GO_0006361)
Link: http://amigo.geneontology.org/amigo/term/GO:0006361
